# cellular response to mechanical stimulus

Organism: Caenorhabditis elegans
Source: Gene Ontology annotations
Aspect: biological process
Evidence codes: IBA biological aspect of ancestor

Any process that results in a change in state or activity of a cell (in terms of movement, secretion, enzyme production, gene expression, etc.) as a result of a mechanical stimulus.

Genes annotated directly (1):
- pezo-1 (Piezo-type mechanosensitive ion channel component 1): involved in, IBA

Identifier: GO:0071260
Synonyms: cellular mechanical stimulus response
Parent terms: is a response to mechanical stimulus; is a cellular response to abiotic stimulus; is a cellular response to external stimulus
